CRLF1
Homo sapiens, Harmonizome dataset Pathway Commons Protein-Protein Interactions

cytokine receptor-like factor 1. This gene encodes a member of the cytokine type I receptor family. The protein forms a secreted complex with cardiotrophin-like cytokine factor 1 and acts on cells expressing ciliary neurotrophic factor receptors. The complex can promote survival of neuronal cells. Mutations in this gene result in Crisponi syndrome and cold-induced sweating syndrome. [provided by RefSeq, Oct 2009] (NCBI Entrez Gene Database, 9244)

Link: http://www.ncbi.nlm.nih.gov/gene/9244
Set type: interacting protein
Association: protein-protein associations from low-throughput or high-throughput protein-protein interaction data
Measurement: association by data aggregation

Genes (2):
- CLCF1 (cardiotrophin like cytokine factor 1)
- CNTFR (ciliary neurotrophic factor receptor)
